# SP3 (Sp3 transcription factor)

Organism: Homo sapiens
Source: ChEA3 tissue library, osteoblast
Content: genes co-expressed with the factor in samples of this tissue

Co-expressed genes (300):
APPL1, ANGEL2, SMAD4, CSNK1A1, SMAD5, PCM1, N4BP2, ZNF782, CEP85L, CEP192, UBR5, RP11-484L7.2, ERCC6L2, CEP350, ATL3, NRIP1, DENND4C, PRDM5, XRN1, TECRL, HIPK3, SPIN1, PDS5A, CENPC, BRWD1,
ELK4, TDRD3, CEP295, GCSAML, RO60, ANKRD18EP, PALS2, ZZZ3, MATR3, ALMS1, AC000367.1, HECTD1, RSBN1L, AC092881.1, CAND1, MKLN1, MED13, ARID2, RNF169, ANKRD36, MIB1, ZNF652, KMT2C, SHPRH, RBM12B,
ZYG11B, TMEM64, TENT2, KDM5A, ARHGAP12, ARIH1, RIF1, EPC1, REST, ANKRD36B, GGNBP1, SBF2, BNC2, VAPA, HAPSTR1, HECA, POU2F1, OTULIN, RICTOR, TRIM33, ATG2B, PTEN, ZNF805, RAP2A, PHF3,
SMCHD1, USP34, BICC1, PAN3, KLHL11, ARL5A, CNOT6L, ZNF484, ANKRD36C, SMG1P3, ZNF451, ICA1L, ADGB, DPY19L1P1, SETX, ZNF292, DYRK1A, NUDT3, RP11-317B17.4, TNKS, TTN, TIGD1, BMS1P2, ZSCAN23, ATAD2B,
ZBED6, KANSL1L, APPBP2, MYO9A, BLTP1, LRBA, SHOC1, ELF2, RPL18P10, NPAT, ZNF141, WASHC4, FRS2, RP11-453N18.1, ECPAS, SLC30A7, RB1CC1, ZBTB41, BIRC6, FOXP1, PTBP2, KIF27, DENND6A, SMG1, SOCS6,
PHIP, USP24, VNN3P, RBM15, ZBTB20, TCP11L2, SPG11, MAP3K2, ACAP2, RP11-157K17.5, ZBTB37, TTC34, ZNF148, PPP6R3, MALT1, MSL2, DDHD1, KIAA0825, ATM, MGA, TRAPPC8, ERBIN, TBL1XR1, TULP4, LRIG2,
DCP2, PIKFYVE, MS4A6A, TOGARAM1, PIAS2, RP11-272L13.4, RBM12, USP45, RIMKLBP2, POU5F2, EPC2, SMG1P1, NOTCH2, MAPK9, ZBTB44, RESF1, CYP46A1, PARGP1, RLIM, TMEM33, IL7, ZC3H11A, RSBN1, DMXL1, ZFX,
APLF, SNX13, PPP3CA, VPS13D, MIER1, LINGO3, ZNF33A, JMJD1C, DPY19L1P2, PHB1P2, CTD-2375G15.1, RPS4XP5, KCNIP4, CPLANE1, AP3B2, FBXL4, FBXO21, RP11-1023L17.1, HERC1, DUTP7, LINS1, PCDH18, CCDC7, RLF, AC159540.14,
STAG2, RP11-81B10.2, RPL36AP48, VMA21, ZNF638, RP11-124L9.1, UHRF2P1, AP000769.1, EYA1, RP11-176H8.1, GPR137C, KCTD3, HLA-DPB2, DSE, ZNF236, ZNF264, MCM9, UBE4A, NBAS, TRPS1, SLC16A7, OMG, BNIP2, ZNF460, RALGAPA1P1,
USP9X, BLID, B3GAT1, ARHGEF12, MED13L, TASOR, SLCO4C1, PYGO1, ZNF772, RTL1, TAOK1, GPC6, LRRC58, STXBP5, TEX35, HSPE1P26, CYSLTR2, VPS13C, PDE7A, RP4-777G9.1, SOX4, HLA-Z, HSBP1P1, RP11-410C4.2, KCNJ13,
PAPOLG, LHFPL5, ELOBP4, CTD-2008O4.1, PRR13P1, H4C4, STON2, CFL1P1, COX6CP14, RP11-277I20.2, NOTCH2NLA, ANKRD28, APOL6, ZNF280C, DENND1B, BAZ2B, AC006042.8, EML4, TAS2R30, TAS2R9, TBCAP2, ILF2P1, RAB37, RP11-2J18.1, PHC3,
DST, RPL21P23, CTB-20D2.1, RP11-33B1.1, RP11-170N16.2, RC3H1, RP11-767L7.2, THUMPD1, SMG1P4, RP11-393I2.2, ANKAR, ZNF442, CLPX, USP3, ZNF254, ZNF845, NFU1P2, TRAPPC2P2, DELEC1, TBC1D5, CSNK1G3, AC016549.1, GPR22, DAOA, SLC25A47P1
